# pontine reticular nucleus

Organism: Mus musculus
Source: Alliance of Genome Resources curated wild-type expression
Aspect: anatomical structure

Genes expressed here (7):
- Ostf1 (osteoclast stimulating factor 1): (TS28, knock-in reporter) PMID:28936620
- Tnk2 (tyrosine kinase, non-receptor, 2): (TS28, RNA in situ) PMID:16052498
- Manf (mesencephalic astrocyte-derived neurotrophic factor): (TS28, RNA in situ) PMID:18718866
- Hapln4 (hyaluronan and proteoglycan link protein 4): (TS28, immunohistochemistry) PMID:14550776; (TS28, RNA in situ) PMID:14550776
- Lingo1 (leucine rich repeat and Ig domain containing 1): (TS28, immunohistochemistry) PMID:18186492
- Fam3c (FAM3 metabolism regulating signaling molecule C): (TS28, immunohistochemistry) PMID:27256505
- Gjc2 (gap junction protein, gamma 2): (TS28, RNA in situ) PMID:11160382

Identifier: EMAPA:36642
Parent terms: part of pontine reticular formation
